# 18959789-Table7

Organism: Homo sapiens
Source: Enrichr library GeneSigDB
Set type: gene signatures transcribed from tables of published papers
Resource: https://pubmed.ncbi.nlm.nih.gov/22110038/

Genes (9):
- CANX (calnexin)
- HSF4 (heat shock transcription factor 4)
- KLF6 (KLF transcription factor 6)
- NAT10 (N-acetyltransferase 10)
- NDST2 (N-deacetylase and N-sulfotransferase 2)
- PRPF6 (pre-mRNA processing factor 6)
- ZC3H7B (zinc finger CCCH-type containing 7B)
- ZNF644 (zinc finger protein 644)
- ZSWIM1 (zinc finger SWIM-type containing 1)

Study: PMID:18959789
